MP:0000538 abnormal urinary bladder morphology
Mus musculus, Enrichr library MGI Mammalian Phenotype 2017

Set type: genes associated with a phenotype

Genes (15):
Ahr, Aprt, Chrm3, Chrnb4, Esr2, Fbn1, Grem1, Hnrnpa1, Htr3a, Igfbp3, Myh11, Pcsk5, Pdgfb, Ret, Wnt5a
